Urinary symptoms
Homo sapiens, DisGeNET, all sources

UMLS: C0426359
Class: Sign or Symptom

Score below 0.1, mostly text-mined (10):
KLK3, AR, BDNF, BGN, G6PD, GPI, GUSB, NGF, ARIH1, PGPEP1
